# AnxA2-p11 complex

Organism: Macaca mulatta
Source: Gene Ontology annotations
Aspect: cellular component
Evidence codes: IEA electronic annotation

A heterotetrameric protein complex comprising two Annexin A2 (AnxA2) monomers and two copies of its binding partner, S100 protein p11 (S100A10).

Genes annotated directly (1):
- ANXA2 (annexin A2): part of, IEA

Identifier: GO:1990665
Synonyms: (A2.p11)2 complex; (p11)2.(AnxA2)2 complex; Annexin A2-p11 complex; AnxA2.p11 complex; AnxA2:S100A10 heterotetramer
Parent terms: is a protein-containing complex
